Organism: Caenorhabditis elegans
Source: WormEnrichr library GO Molecular Function AutoRIF
Set type: genes linked to the term through PubMed papers that mention both

Genes (62):
lev-1, pkc-1, odr-3, dop-5, B0280.11, ser-6, ser-7, nlp-3, mod-1, daf-6, avr-14, ser-1, mec-10, egl-1, daf-2, osm-9, ins-6, daf-7, bas-1, flp-13, unc-29, irk-1, mec-6, aak-1, ser-5,
avr-15, mec-4, flp-9, ser-4, dop-6, flp-5, gpa-11, ser-3, glr-1, flp-8, npr-17, glc-1, mec-7, unc-38, egl-30, flp-1, flp-3, F46C5.9, egl-6, flp-6, tph-1, flp-14, cat-4, unc-43, mec-9,
flp-16, npr-1, ocr-2, daf-28, unc-49, daf-16, mod-5, tir-1, lin-18, tyra-3, aak-2, bus-8

Gene list: serotonin receptor activity (GO:0099589)
